Gene list: intracellular part
Species: Homo sapiens
Database: Harmonizome dataset GO Cellular Component Annotations
Description: Any constituent part of the living contents of a cell; the matter contained within (but not including) the plasma membrane, usually taken to exclude large vacuoles and masses of secretory or ingested material. In eukaryotes it includes the nucleus and cytoplasm. (Gene Ontology, GO_0044424)
Link: http://amigo.geneontology.org/amigo/term/GO:0044424
Set type: cellular component
Association: gene-cellular component associations from curated gene annotations
Measurement: association by literature curation

Genes (2166):
A1CF, A2M, A3GALT2, A4GALT, A4GNT, AAAS, AACS, AADAC, AADAT, AAGAB, AAK1, AAMDC, AAMP, AANAT, AARS1, AARS2, AASDHPPT, AASS, AATF, ABAT, ABCA1, ABCA10, ABCA12, ABCA13, ABCA2,
ABCA3, ABCA4, ABCA5, ABCA6, ABCA7, ABCA8, ABCA9, ABCB10, ABCB6, ABCB7, ABCB8, ABCB9, ABCC10, ABCC12, ABCC4, ABCC6, ABCC9, ABCD1, ABCD2, ABCD3, ABCD4, ABCE1, ABCF1, ABCF2, ABCG1,
ABCG2, ABHD10, ABHD11, ABHD14A, ABHD14B, ABHD5, ABHD6, ABI1, ABI2, ABI3, ABL1, ABL2, ABLIM1, ABLIM2, ABLIM3, ABO, ABR, ABRA, ABT1, ABTB1, ABTB2, ACAA1, ACAA2, ACACA, ACACB,
ACAD10, ACAD11, ACAD8, ACAD9, ACADL, ACADM, ACADS, ACADSB, ACADVL, ACAP1, ACAP2, ACAT1, ACAT2, ACBD3, ACBD5, ACBD6, ACD, ACE, ACE2, ACER1, ACER2, ACER3, ACHE, ACIN1, ACKR1,
ACKR2, ACKR3, ACKR4, ACLY, ACMSD, ACO1, ACO2, ACOT1, ACOT11, ACOT12, ACOT13, ACOT2, ACOT4, ACOT6, ACOT7, ACOT8, ACOT9, ACOX1, ACOX2, ACOX3, ACOXL, ACP1, ACP2, ACP3, ACP5,
ACP6, ACR, ACRBP, ACRV1, ACSBG1, ACSBG2, ACSF2, ACSF3, ACSL1, ACSL3, ACSL4, ACSL5, ACSL6, ACSM1, ACSM2A, ACSM2B, ACSM3, ACSM4, ACSM5, ACSM6, ACSS1, ACSS2, ACSS3, ACTA1, ACTA2,
ACTB, ACTBL2, ACTC1, ACTG1, ACTG2, ACTL6A, ACTL6B, ACTL7A, ACTL7B, ACTL8, ACTL9, ACTN1, ACTN2, ACTN3, ACTN4, ACTR10, ACTR1A, ACTR1B, ACTR2, ACTR3, ACTR3B, ACTR3C, ACTR5, ACTR6, ACTR8,
ACTRT1, ACTRT2, ACTRT3, ACVR2A, ACVR2B, ACY1, ACY3, ACYP2, ADA, ADA2, ADAD1, ADAM10, ADAM12, ADAM15, ADAM17, ADAM8, ADAM9, ADAMTS1, ADAMTS13, ADAMTS5, ADAMTS7, ADAMTS9, ADAMTSL1, ADAMTSL4, ADAP1,
ADAP2, ADAR, ADARB1, ADARB2, ADCK1, ADCK2, ADCK5, ADCY1, ADCY10, ADCY2, ADCY3, ADCY4, ADCYAP1R1, ADD1, ADD2, ADD3, ADGB, ADGRF5, ADGRV1, ADH1A, ADH1B, ADH1C, ADH4, ADH5, ADH6,
ADH7, ADHFE1, ADI1, ADIG, ADIPOQ, ADIRF, ADK, ADM, ADNP, ADNP2, ADO, ADORA1, ADORA3, ADPGK, ADPRS, ADRA1A, ADRA1B, ADRA2A, ADRA2C, ADRB1, ADRB2, ADRB3, ADRM1, ADSL, ADSS1,
ADSS2, AEBP1, AEBP2, AEN, AFAP1, AFAP1L1, AFAP1L2, AFF1, AFF2, AFF3, AFF4, AFG3L2, AFMID, AFP, AFTPH, AGA, AGAP1, AGAP2, AGAP3, AGBL1, AGBL2, AGBL3, AGBL4, AGBL5, AGFG1,
AGGF1, AGK, AGL, AGMAT, AGMO, AGO1, AGO2, AGO3, AGO4, AGPAT1, AGPAT2, AGPAT3, AGPAT4, AGPAT5, AGPS, AGR2, AGRN, AGRP, AGT, AGTPBP1, AGTR2, AGTRAP, AGXT, AGXT2, AHCTF1,
AHCY, AHCYL1, AHCYL2, AHI1, AHNAK, AHNAK2, AHR, AHRR, AHSA1, AHSP, AICDA, AIDA, AIF1, AIF1L, AIFM1, AIFM2, AIFM3, AIM2, AIMP1, AIMP2, AIP, AIPL1, AIRE, AJUBA, AK1,
AK2, AK3, AK5, AK6, AK7, AK8, AK9, AKAP1, AKAP10, AKAP11, AKAP12, AKAP13, AKAP14, AKAP17A, AKAP3, AKAP4, AKAP5, AKAP6, AKAP7, AKAP8, AKAP8L, AKAP9, AKIP1, AKIRIN1, AKIRIN2,
AKNA, AKNAD1, AKR1A1, AKR1B1, AKR1B10, AKR1C1, AKR1C2, AKR1C3, AKR1C4, AKR1D1, AKR1E2, AKR7A2, AKR7A3, AKT1, AKT1S1, AKT2, AKT3, AKTIP, ALAD, ALAS1, ALAS2, ALB, ALDH18A1, ALDH1A1, ALDH1A2,
ALDH1A3, ALDH1B1, ALDH1L1, ALDH1L2, ALDH2, ALDH3A1, ALDH3A2, ALDH3B1, ALDH4A1, ALDH5A1, ALDH6A1, ALDH7A1, ALDH8A1, ALDH9A1, ALDOA, ALDOB, ALDOC, ALG1, ALG10, ALG11, ALG12, ALG13, ALG14, ALG1L1P, ALG2,
ALG3, ALG5, ALG6, ALG8, ALG9, ALKBH1, ALKBH2, ALKBH3, ALKBH4, ALKBH5, ALKBH6, ALKBH7, ALKBH8, ALMS1, ALOX12, ALOX12B, ALOX15, ALOX15B, ALOX5, ALOX5AP, ALOXE3, ALPK2, ALPK3, ALS2, ALS2CL,
ALX1, ALX3, ALX4, ALYREF, AMACR, AMBP, AMBRA1, AMD1, AMDHD1, AMDHD2, AMER1, AMFR, AMH, AMIGO2, AMN, AMOT, AMOTL1, AMOTL2, AMPD1, AMPD2, AMPD3, AMPH, AMT, ANAPC1, ANAPC10,
ANAPC11, ANAPC13, ANAPC15, ANAPC16, ANAPC2, ANAPC4, ANAPC5, ANAPC7, ANG, ANGPT2, ANGPTL6, ANHX, ANK1, ANK2, ANK3, ANKAR, ANKFY1, ANKLE2, ANKRA2, ANKRD1, ANKRD11, ANKRD12, ANKRD13A, ANKRD13B, ANKRD13C,
ANKRD13D, ANKRD17, ANKRD2, ANKRD23, ANKRD26, ANKRD27, ANKRD28, ANKRD30A, ANKRD33, ANKRD34A, ANKRD34B, ANKRD37, ANKRD42, ANKRD49, ANKRD50, ANKRD54, ANKRD6, ANKRD7, ANKS1A, ANKS1B, ANKS4B, ANKS6, ANLN, ANO1, ANO2,
ANO5, ANO7, ANP32A, ANP32B, ANP32E, ANPEP, ANTXR1, ANTXR2, ANXA1, ANXA10, ANXA11, ANXA13, ANXA2, ANXA3, ANXA4, ANXA5, ANXA6, ANXA7, ANXA9, AOC1, AOC2, AOC3, AOPEP, AOX1, AP1AR,
AP1B1, AP1G1, AP1G2, AP1M1, AP1M2, AP1S1, AP1S2, AP1S3, AP2A1, AP2A2, AP2B1, AP2M1, AP2S1, AP3B1, AP3B2, AP3D1, AP3M1, AP3M2, AP3S1, AP3S2, AP4B1, AP4E1, AP4M1, AP4S1, AP5B1,
AP5M1, AP5S1, AP5Z1, APAF1, APBA1, APBA3, APBB1, APBB1IP, APBB2, APBB3, APC, APC2, APCS, APEH, APEX1, APEX2, APH1A, APH1B, API5, APIP, APLF, APLP1, APLP2, APOA1, APOA2,
APOB, APOBEC1, APOBEC3B, APOBEC3C, APOBEC3F, APOBEC3G, APOBEC3H, APOC1, APOC2, APOC3, APOD, APOE, APOL2, APOL3, APOL5, APOL6, APOO, APOOL, APP, APPBP2, APPL1, APPL2, APRT, APTX, AQP1,
AQP11, AQP2, AQP3, AQP4, AQP5, AQP6, AQP7, AQP8, AQP9, AQR, AR, ARAP1, ARAP2, ARAP3, ARC, ARCN1, AREG, AREL1, ARF1, ARF3, ARF4, ARF5, ARF6, ARFGAP1, ARFGAP2,
ARFGAP3, ARFGEF1, ARFGEF2, ARFGEF3, ARFIP1, ARFIP2, ARFRP1, ARG1, ARG2, ARGFX, ARGLU1, ARHGAP1, ARHGAP10, ARHGAP11A, ARHGAP11B, ARHGAP12, ARHGAP15, ARHGAP17, ARHGAP18, ARHGAP19, ARHGAP20, ARHGAP21, ARHGAP22, ARHGAP23, ARHGAP24,
ARHGAP25, ARHGAP26, ARHGAP27, ARHGAP29, ARHGAP30, ARHGAP31, ARHGAP32, ARHGAP33, ARHGAP35, ARHGAP36, ARHGAP39, ARHGAP4, ARHGAP44, ARHGAP5, ARHGAP6, ARHGAP8, ARHGAP9, ARHGDIA, ARHGDIB, ARHGDIG, ARHGEF1, ARHGEF10, ARHGEF10L, ARHGEF11, ARHGEF12,
ARHGEF15, ARHGEF16, ARHGEF17, ARHGEF18, ARHGEF2, ARHGEF25, ARHGEF28, ARHGEF3, ARHGEF37, ARHGEF38, ARHGEF40, ARHGEF6, ARHGEF7, ARHGEF9, ARID1A, ARID1B, ARID2, ARID3A, ARID3B, ARID3C, ARID4A, ARID4B, ARID5A, ARID5B, ARIH1,
ARIH2, ARL1, ARL14, ARL14EP, ARL2, ARL2BP, ARL3, ARL4A, ARL4C, ARL4D, ARL6, ARL6IP1, ARL6IP4, ARL6IP5, ARL8A, ARL8B, ARMC1, ARMC10, ARMC12, ARMC3, ARMC5, ARMC7, ARMCX3, ARMS2, ARNT,
ARNT2, ARPC1A, ARPC1B, ARPC2, ARPC3, ARPC5, ARPC5L, ARPP19, ARPP21, ARR3, ARRB1, ARRB2, ARRDC1, ARRDC2, ARRDC3, ARRDC4, ARSA, ARSB, ARSD, ARSF, ARSG, ARSH, ARSI, ARSJ, ARSK,
ARSL, ART1, ARV1, ARVCF, ARX, AS3MT, ASAH1, ASAH2, ASAP1, ASAP2, ASAP3, ASB10, ASB2, ASB4, ASB6, ASB8, ASB9, ASCC1, ASCC3, ASCL1, ASCL2, ASCL3, ASCL4, ASF1A, ASF1B,
ASH1L, ASH2L, ASIC3, ASL, ASMT, ASMTL, ASNS, ASPA, ASPH, ASPM, ASPSCR1, ASRGL1, ASS1, ASTL, ASTN1, ASTN2, ASXL1, ASXL2, ASXL3, ASZ1, ATAD1, ATAD2, ATAD2B, ATAD3A, ATAD3B,
ATAD5, ATAT1, ATCAY, ATE1, ATF1, ATF2, ATF3, ATF4, ATF5, ATF6, ATF6B, ATF7, ATF7IP, ATF7IP2, ATG10, ATG101, ATG12, ATG13, ATG14, ATG16L1, ATG16L2, ATG2A, ATG2B, ATG3, ATG4A,
ATG4B, ATG4C, ATG4D, ATG5, ATG7, ATG9A, ATG9B, ATIC, ATL1, ATL2, ATL3, ATM, ATMIN, ATN1, ATOH1, ATOH7, ATOH8, ATOX1, ATP10A, ATP10B, ATP10D, ATP11A, ATP11B, ATP11C, ATP13A1,
ATP13A2, ATP13A4, ATP1A1, ATP1A2, ATP1A3, ATP1B2, ATP1B3, ATP1B4, ATP2A1, ATP2A2, ATP2A3, ATP2B1, ATP2B2, ATP2B3, ATP2B4, ATP2C1, ATP2C2, ATP5F1A, ATP5F1B, ATP5F1C, ATP5F1D, ATP5F1E, ATP5IF1, ATP5MC1, ATP5MC2,
ATP5MC3, ATP5ME, ATP5MF, ATP5MG, ATP5MGL, ATP5MJ, ATP5PB, ATP5PD, ATP5PF, ATP5PO, ATP6AP1, ATP6V0A1, ATP6V0A2, ATP6V0A4, ATP6V0B, ATP6V0C, ATP6V0D1, ATP6V0D2, ATP6V0E1, ATP6V0E2, ATP6V1A, ATP6V1B1, ATP6V1B2, ATP6V1C1, ATP6V1C2,
ATP6V1D, ATP6V1E1, ATP6V1E2, ATP6V1F, ATP6V1G1, ATP6V1G2, ATP6V1G3, ATP6V1H, ATP7A, ATP7B, ATP8A1, ATP8A2, ATP8B1, ATP8B2, ATP8B3, ATP8B4, ATP9A, ATP9B, ATPAF1, ATPAF2, ATR, ATRAID, ATRIP, ATRN, ATRX,
ATXN1, ATXN10, ATXN1L, ATXN2, ATXN2L, ATXN3, ATXN3L, ATXN7, ATXN7L3, AUH, AUNIP, AUP1, AURKA, AURKAIP1, AURKB, AURKC, AVIL, AVL9, AVP, AVPR1A, AVPR1B, AVPR2, AWAT1, AWAT2, AXIN1,
AXIN2, AZGP1, AZI2, AZIN1, AZIN2, AZU1, B2M, B3GALNT1, B3GALNT2, B3GALT1, B3GALT2, B3GALT4, B3GALT5, B3GALT6, B3GAT1, B3GAT2, B3GAT3, B3GLCT, B3GNT1, B3GNT2, B3GNT3, B3GNT4, B3GNT5, B3GNT6, B3GNT7,
B3GNT8, B3GNT9, B4GALNT1, B4GALNT2, B4GALNT3, B4GALNT4, B4GALT1, B4GALT2, B4GALT3, B4GALT4, B4GALT5, B4GALT6, B4GALT7, B9D1, B9D2, BAALC, BAAT, BABAM1, BABAM2, BACC1, BACE1, BACE2, BACH1, BACH2, BAD,
BAG1, BAG3, BAG4, BAG5, BAG6, BAHD1, BAIAP2, BAIAP2L1, BAIAP2L2, BAK1, BAMBI, BANF1, BANF2, BANP, BAP1, BARD1, BARHL1, BARHL2, BARX1, BARX2, BASP1, BATF, BATF2, BATF3, BAX,
BAZ1A, BAZ1B, BAZ2A, BAZ2B, BBC3, BBIP1, BBOF1, BBOX1, BBS1, BBS2, BBS4, BBS5, BBS7, BBS9, BBX, BCAN, BCAP29, BCAP31, BCAR1, BCAS1, BCAS2, BCAS3, BCAS4, BCAT1, BCAT2,
BCCIP, BCDIN3D, BCHE, BCKDHA, BCKDHB, BCKDK, BCL10, BCL11A, BCL11B, BCL2, BCL2A1, BCL2L1, BCL2L10, BCL2L11, BCL2L12, BCL2L13, BCL2L14, BCL2L15, BCL2L2, BCL3, BCL6, BCL6B, BCL9, BCL9L, BCLAF1,
BCO1, BCO2, BCOR, BCORL1, BCR, BCS1L, BDH1, BDH2, BDKRB1, BDKRB2, BDNF, BDP1, BECN1, BECN2, BEGAIN, BEND5, BEND6, BEST1, BET1, BET1L, BEX1, BEX2, BEX4, BEX5, BFAR,
BFSP1, BFSP2, BGLAP, BGN, BHLHA15, BHLHA9, BHLHE22, BHLHE23, BHLHE40, BHLHE41, BHMT, BHMT2, BICC1, BICD1, BICD2, BICDL1, BID, BIK, BIN1, BIN2, BIN3, BIRC2, BIRC3, BIRC5, BIRC6,
BIRC7, BIRC8, BIVM, BKGD, BLID, BLK, BLM, BLMH, BLNK, BLOC1S1, BLOC1S2, BLOC1S3, BLOC1S4, BLOC1S5, BLOC1S6, BLVRA, BLVRB, BLZF1, BMAL1, BMAL2, BMERB1, BMF, BMP1, BMP10, BMP15,
BMP2K, BMP6, BMPR2, BMS1, BMX, BNC1, BNC2, BNIP1, BNIP2, BNIP3, BNIP3L, BNIPL, BOD1, BOD1L1, BOD1L2, BOK, BOLA1, BOLL, BOP1, BORA, BPHL, BPI, BPIFB3, BPIFB4, BPNT1,
BPTF, BRAF, BRAP, BRAT1, BRCA1, BRCA2, BRCC3, BRD1, BRD2, BRD3, BRD4, BRD7, BRD8, BRDT, BRF1, BRF2, BRI3BP, BRINP1, BRINP3, BRIP1, BRIX1, BRK1, BRMS1, BRMS1L, BRPF1,
BRPF3, BRSK1, BRSK2, BRWD1, BRWD3, BSCL2, BSG, BSN, BSND, BSPRY, BST2, BSX, BTAF1, BTBD1, BTBD10, BTBD17, BTBD2, BTBD3, BTBD6, BTBD7, BTBD8, BTD, BTF3, BTG1, BTG3,
BTK, BTN3A3, BTRC, BUB1, BUB1B, BUB3, BUD13, BUD31, BYSL, BZW1, C10orf90, C11orf21, C11orf24, C12orf57, C14orf119, C15orf62, C16orf46, C16orf78, C16orf89, C19orf12, C19orf33, C19orf47, C1D, C1GALT1, C1GALT1C1,
C1orf116, C1orf174, C1orf198, C1orf210, C1orf52, C1orf56, C1QBP, C1QL1, C20orf203, C2CD2, C2CD3, C2CD4A, C2CD4B, C2CD5, C2orf42, C3orf52, C5AR1, C5orf63, C6orf136, C6orf47, C6orf89, C8orf44, C9, C9orf72, C9orf78,
CA1, CA13, CA2, CA3, CA4, CA5A, CA5B, CA6, CA7, CA8, CA9, CAB39, CAB39L, CABIN1, CABLES1, CABP1, CABP2, CABP4, CABP5, CABP7, CABS1, CABYR, CACFD1, CACNA1A, CACNA1C,
CACNA1D, CACNA1S, CACNA2D1, CACNB1, CACNB3, CACNB4, CACNG2, CACNG3, CACNG4, CACNG8, CACTIN, CACUL1, CACYBP, CAD, CADM1, CADM2, CADPS, CADPS2, CALB1, CALB2, CALCA, CALCOCO1, CALCOCO2, CALCRL, CALD1,
CALHM1, CALML6, CALN1, CALR, CALR3, CALU, CALY, CAMK1, CAMK1D, CAMK1G, CAMK2A, CAMK2B, CAMK2D, CAMK2G, CAMK2N2, CAMK4, CAMKK1, CAMKK2, CAMKMT, CAMKV, CAMLG, CAMP, CAMSAP1, CAMSAP2, CAMSAP3,
CAMTA1, CAMTA2, CAND1, CAND2, CANT1, CANX, CAP1, CAPG, CAPN1, CAPN10, CAPN11, CAPN12, CAPN13, CAPN14, CAPN15, CAPN2, CAPN3, CAPN5, CAPN6, CAPN7, CAPN8, CAPN9, CAPNS1, CAPNS2, CAPRIN1,
CAPRIN2, CAPS, CAPSL, CAPZA1, CAPZA2, CAPZA3, CAPZB, CARD10, CARD11, CARD14, CARD17P, CARD19, CARD8, CARD9, CARF, CARHSP1, CARM1, CARS1, CARS2, CARTPT, CASC3, CASK, CASKIN1, CASKIN2, CASP1,
CASP10, CASP12, CASP14, CASP2, CASP3, CASP4, CASP5, CASP6, CASP7, CASP8, CASP8AP2, CASP9, CASQ1, CASQ2, CASS4, CAST, CASZ1, CAT, CATIP, CATSPER3, CATSPER4, CAV1, CAV2, CAV3, CBFA2T2,
CBFA2T3, CBFB, CBL, CBLB, CBLC, CBLL1, CBLN3, CBR1, CBR3, CBR4, CBX1, CBX2, CBX3, CBX4, CBX5, CBX6, CBX7, CBX8, CBY1, CC2D1A, CC2D1B, CC2D2A, CCAR1, CCAR2, CCDC106,
CCDC110, CCDC124, CCDC125, CCDC13, CCDC136, CCDC137, CCDC14, CCDC141, CCDC15, CCDC154, CCDC174, CCDC181, CCDC184, CCDC22, CCDC28B, CCDC3, CCDC39, CCDC40, CCDC47, CCDC50, CCDC51, CCDC59, CCDC6, CCDC61, CCDC62,
CCDC77, CCDC78, CCDC8, CCDC85B, CCDC86, CCDC88A, CCDC88C, CCDC89, CCDC90B, CCDC91, CCDC92, CCDC93, CCHCR1, CCIN, CCL2, CCL3, CCL5, CCM2, CCNA1, CCNA2, CCNB1, CCNB1IP1, CCNB2, CCNB3, CCNC,
CCND1, CCND2, CCND3, CCNDBP1, CCNE1, CCNE2, CCNF, CCNG1, CCNG2, CCNH, CCNJ, CCNJL, CCNK, CCNL1, CCNL2, CCNO, CCNT1, CCNT2, CCNY, CCP110, CCR2, CCR5, CCS, CCSAP, CCSER2,
CCT2, CCT3, CCT4, CCT5, CCT6A, CCT6B, CCT7, CCT8, CCT8L2, CD14, CD151, CD163, CD164, CD1A, CD1B, CD1C, CD1D, CD1E, CD207, CD209, CD247, CD248, CD28, CD2AP, CD2BP2,
CD300LG, CD302, CD320, CD34, CD36, CD38, CD3D, CD4, CD40, CD44, CD46, CD63, CD68, CD74, CD79A, CD79B, CD86, CD8B, CD9, CD93, CD99, CDA, CDAN1, CDC123, CDC14A,
CDC14B, CDC16, CDC20, CDC23, CDC25A, CDC25B, CDC25C, CDC26, CDC27, CDC34, CDC37, CDC37L1, CDC40, CDC42, CDC42BPA, CDC42BPB, CDC42BPG, CDC42EP1, CDC42EP2, CDC42EP3, CDC42EP4, CDC42EP5, CDC42SE1, CDC42SE2, CDC45,
CDC5L, CDC6, CDC7, CDC73, CDCA2, CDCA3, CDCA4, CDCA5, CDCA7, CDCA7L, CDCA8, CDH1, CDH11, CDH13, CDH23, CDH3, CDIP1, CDIPT, CDK1, CDK11A, CDK11B, CDK12, CDK13, CDK14, CDK16,
CDK2, CDK20, CDK2AP1, CDK4, CDK5, CDK5R1, CDK5R2, CDK5RAP1, CDK5RAP2, CDK5RAP3, CDK6, CDK7, CDK8, CDK9, CDKAL1, CDKL1, CDKL2, CDKL3, CDKL4, CDKL5, CDKN1A, CDKN1B, CDKN1C, CDKN2A, CDKN2AIP,
CDKN2B, CDKN2C, CDKN2D, CDKN3, CDO1, CDS1, CDS2, CDT1, CDV3, CDX1, CDX2, CDX4, CDYL, CDYL2, CEACAM16, CEBPA, CEBPB, CEBPD, CEBPE, CEBPG, CEBPZ, CECR2, CELA2A, CELF1, CELF2,
CELF3, CELF4, CELF5, CELF6, CELSR1, CELSR2, CEMIP, CEMP1, CENPA, CENPB, CENPBD1P, CENPC, CENPE, CENPF, CENPH, CENPI, CENPK, CENPL, CENPM, CENPN, CENPO, CENPP, CENPQ, CENPT, CENPU,
CENPV, CENPW, CEP104, CEP112, CEP120, CEP126, CEP128, CEP131, CEP135, CEP152, CEP162, CEP164, CEP170, CEP170B, CEP19, CEP250, CEP290, CEP295, CEP350, CEP41, CEP44, CEP55, CEP57, CEP57L1, CEP63,
CEP68, CEP70, CEP72, CEP76, CEP78, CEP83, CEP85, CEP85L, CEP89, CEP95, CEP97, CEPT1, CERCAM, CERK, CERKL, CERS1, CERS2, CERS3, CERS4, CERS5, CERS6, CERT1, CES1, CES2, CES3,
CETN1, CETN2, CETN3, CFAP126, CFAP20, CFAP221, CFAP263, CFAP298, CFAP36, CFAP410, CFAP418, CFAP45, CFAP46, CFAP52, CFAP68, CFAP74, CFD, CFDP1, CFI, CFL1, CFL2, CFLAR, CFP, CFTR, CGGBP1,
CGN, CGNL1, CGRRF1, CH25H, CHAC1, CHAF1A, CHAF1B, CHAMP1, CHAT, CHCHD1, CHCHD10, CHCHD2, CHCHD3, CHCHD4, CHCHD5, CHCHD6, CHCHD7, CHD1, CHD1L, CHD2, CHD3, CHD4, CHD5, CHD6, CHD7,
CHD8, CHD9, CHDH, CHEK1, CHEK2, CHERP, CHFR, CHGA, CHGB, CHI3L1, CHIA, CHIC1, CHIC2, CHID1, CHIT1, CHKA, CHKB, CHM, CHML, CHMP1A, CHMP1B, CHMP2A, CHMP2B, CHMP4A, CHMP4B,
CHMP4C, CHMP5, CHMP6, CHMP7, CHN1, CHN2, CHODL, CHP1, CHP2, CHPF, CHPF2, CHPT1, CHRAC1, CHRDL2, CHST1, CHST10, CHST11, CHST12, CHST13, CHST14, CHST15, CHST2, CHST3, CHST4, CHST5,
CHST6, CHST7, CHST8, CHST9, CHSY1, CHSY3, CHTF18, CHTOP, CHUK, CHURC1-FNTB, CIAO1, CIAPIN1, CIART, CIB1, CIC, CIDEA, CIDEB, CIDEC, CIITA, CIMIP2C, CINP, CIPC, CIRBP, CIRSR, CISD1,
CISD2, CISD3, CISH, CIT, CITED1, CITED2, CITED4, CIZ1, CKAP2, CKAP2L, CKAP4, CKAP5, CKB, CKM, CKMT2, CKS1B, CLASP1, CLASP2, CLASRP, CLC, CLCA1, CLCC1, CLCN3, CLCN4, CLCN5,
CLCN6, CLCN7, CLDN10, CLDN14, CLDN19, CLDN8, CLEC11A, CLEC16A, CLEC2D, CLEC3B, CLEC4M, CLEC7A, CLGN, CLIC1, CLIC2, CLIC3, CLIC4, CLIC5, CLIC6, CLINT1, CLIP1, CLIP2, CLIP3, CLK1, CLK2,
CLK3, CLK4, CLLU1, CLMN, CLMP, CLN3, CLN5, CLN6, CLN8, CLNS1A, CLOCK, CLP1, CLPB, CLPP, CLPX, CLSPN, CLSTN1, CLSTN2, CLSTN3, CLTA, CLTB, CLTC, CLTCL1, CLU, CLUH,
CLVS1, CLVS2, CLYBL, CMAS, CMBL, CMC1, CMC2, CMC4, CMIP, CMPK1, CMPK2, CMTM2, CMTM3, CMTM8, CMTR1, CMTR2, CMYA5, CNBD2, CNBP, CNDP2, CNEP1R1, CNFN, CNGA2, CNGA3, CNGA4,
CNGB1, CNIH1, CNIH2, CNIH4, CNKSR1, CNKSR2, CNKSR3, CNN1, CNN2, CNN3, CNOT1, CNOT10, CNOT11, CNOT2, CNOT3, CNOT4, CNOT6, CNOT6L, CNOT7, CNOT8, CNP, CNPY2, CNPY3, CNR1, CNR2,
CNST, CNTF, CNTLN, CNTN5, CNTNAP2, CNTRL, CNTROB, COA1, COA3, COA4, COA5, COA6, COA7, COA8, COASY, COBL, COG1, COG2, COG3, COG4, COG5, COG6, COG7, COG8, COIL,
COL10A1, COL11A1, COL11A2, COL12A1, COL13A1, COL14A1, COL15A1, COL16A1, COL17A1, COL18A1, COL19A1, COL1A1, COL1A2, COL20A1, COL21A1, COL22A1, COL23A1, COL24A1, COL25A1, COL26A1, COL27A1, COL28A1, COL2A1, COL3A1, COL4A1,
COL4A2, COL4A3, COL4A4, COL4A5, COL4A6, COL5A1, COL5A2, COL5A3, COL6A1, COL6A2, COL6A3, COL7A1, COL8A1, COL8A2, COL9A1, COL9A2, COL9A3, COLEC10, COLEC12, COLGALT1, COLGALT2, COMMD1, COMMD10, COMMD2, COMMD3,
COMMD4, COMMD5, COMMD6, COQ8A, COQ8B, COXFA4L3, CPAP, CSTPP1, CYREN, DEPP1, DEUP1, DGLUCY, DIPK2A, DMAC2L, DNAAF19, ECRG4, EMSY, ERG28, FAAP100, FAAP20, FAAP24, FAM174C, FAM194C, FERRY3, FLACC1,
GCNA, GET3, GOLM2, GPAT3, GPAT4, GPRASP3, GRK2, HDHD5, HIKESHI, HPF1, IFT38, ILRUN, INTS13, KASH5, KICS2, KNL1, KYAT1, KYAT3, LMTK1, MACIR, MAIP1, MAPDA, MCUB, MICOS13, MIR9-1HG,
MIX23, MPIG6B, MTRES1, MTRFR, NAXD, NAXE, NDUFAF8, NOCT, ODAD1, ODAD2, ODAD3, PAXX, PCOTH, POLR1G, POU2AF3, PRMT2IP, RIOX1, RMC1, RMP64, RTL10, RTRAF, SGF29, SLF1, SPACA9, SPACDR,
SPATA31H1, SPMIP4, SPMIP6, SPOUT1, TERB1, TLE5, TMEM250, TSBP1, TSLIG2, TSPOAP1, TWNK, UTP4, VMA22, VPS35L, WASHC3, ZSWIM9
